GO term: resolution of meiotic recombination intermediates
Species: Danio rerio
Database: Gene Ontology annotations
Description: The cleavage and rejoining of intermediates, such as Holliday junctions, formed during meiotic recombination to produce two intact molecules in which genetic material has been exchanged.
Identifier: GO:0000712
Parent terms: is a meiosis I cell cycle process; part of reciprocal meiotic recombination
Aspect: biological process
Evidence codes: IBA biological aspect of ancestor; IEA electronic annotation

Genes annotated directly (1):
- shoc1 (shortage in chiasmata 1): involved in, IEA

Genes annotated directly: involved in, IBA (7):
cenpx, meiob, mus81, rmi1, slx4, top2a, top2b
